Organism: Homo sapiens
Source: DIANA-TarBase v9

Targets supported by HITS-CLIP (860):
BCL9, C15orf61, EMSY, APOLD1, ZNHIT6, EPB41L1, CEP68, RAP1GDS1, TBC1D1, BABAM2, SH3GL2, TSPYL4, DOP1B, PPP1R3B, IER3IP1, ZBTB49, SARS2, PTPN4, PIK3C3, PTPRO, ARPP21, NAP1L5, LIFR, KLF7, PRSS2,
POM121C, LRRC36, GPSM2, DUSP14, LAMC2, GIGYF1, ARHGEF10, ZSWIM6, NIPBL, RPRD1B, EHBP1, SELENBP1, VPS13B, UBAP2, ENSG00000269547, ENSG00000258539, BCAS1, SORT1, CLK1, USP4, EIF2AK3, WDR47, BIRC2, SYNJ2BP, ZNF516,
NCOA3, NEU1, RALBP1, DDX47, EFR3A, EPM2AIP1, CAMSAP1, CDC42BPB, PRKCE, HERC4, HIVEP2, ACACA, F2RL1, TAB3, SPTBN2, CEP83, NBR1, CCDC138, MARCHF3, AGO3, BRPF3, ERGIC2, E2F7, ARMCX5, TRPS1,
SGK1, PAN3, USP34, KDM7A, PLEKHA8, ARHGEF6, FRS2, TRUB2, GNAQ, BLTP1, TENT4B, FGD4, ARHGAP42, CSNK1G3, GLUD1, FBXW2, SUCO, DUSP6, NPAT, UBE2W, TGFBR2, PRR14L, YY1AP1, HERPUD1, GNPTG,
RLF, LRIG3, MEF2C, GLCCI1, ZNF326, EFR3B, CUX1, ERCC6, PHYHIPL, NRF1, VEZF1, FOXK1, ANKRD27, FBXO9, TMEM131, PLEKHF2, DPM1, DUSP4, TTN, CADPS2, MAPK10, JAK2, ATRN, GLRX2, STAM2,
ADORA2B, TNRC6B, SECISBP2L, KIT, SNAI2, SYT16, TP53BP1, STIM2, DLG1, TAOK3, MKRN2, ZBTB44, PCDHGC3, ADAM17, ST6GAL2, MAP3K3, NCK1, MAPT, ZFC3H1, FRYL, LMBRD2, RASSF8, TBX20, DCUN1D1, THBS1,
MORC3, FOXP1, TAGAP, COQ6, EEF1AKMT2, PRKAG2, ARFIP1, COMMD10, TBC1D15, DYRK1A, SUCLA2, SPOCK1, NDUFB2, ENSG00000284946, PPT2, TNIK, PSMG2, CELF3, CUEDC1, ARHGAP11A, KLHL27, CHST15, DST, MAP4K5, UTP25,
ZFHX3, MARF1, SUPT20H, MAPKAPK5, ARNT2, IL1R1, ZNF14, BMP2K, RCSD1, ENSG00000290263, BCL7A, PPP2R5C, RBSN, ZCCHC4, TMX4, RABGEF1, DOK6, UGT8, ENSG00000251537, NRP1, EIF4E2, CREB1, PRKACB, ZNF101, KRT222,
CEP41, ZBTB26, TMTC2, TAOK1, PGPEP1, ENSG00000266997, MARK1, DIXDC1, PRTG, TIGD6, FGFR1, AOX1, RELL1, ENSG00000273398, PNPO, CASK, TIMP3, APPL2, PTPRJ, G6PC2, BLTP3A, HYCC2, HDGFL3, MED6, ERO1B,
NADK2, PHF3, RHOBTB1, NRXN3, ZNF142, SHC3, ZYG11B, SAMD4A, CCNT2, ARHGAP18, PTCD3, DOCK4, PIK3CB, SLC35A5, ENSG00000196826, MAML2, SYNE1, ATP11B, SLC25A36, IL1A, YPEL2, ABI3BP, SPAG1, BDNF, MBTD1,
TBCEL, NEK9, CYRIB, SLC17A7, WASL, MAP7, CENPC, ZBTB1, PTK2, HERC1, PALS2, NETO2, GNE, DCUN1D4, RIMS1, DCP2, KAT2B, GON4L, RASA1, LRRC28, ROBO2, BIRC6, PDLIM5, DIAPH3, RELCH,
NWD2, DENND5A, ENSG00000286001, MBP, DHX36, PURB, MYOF, WBP1L, CYP1A1, P2RY1, BDP1, TNRC18, RNF19A, CEP295, AVL9, SCG3, UBE2Q2, ADGRB1, DLC1, HIPK1, SKIL, RFT1, LRFN1, HTT, MXRA5,
SREBF1, GTF2B, ANK2, ITGA2, SMG1, TMEM167B, PIP4P2, KIF2A, DCAF15, MIDEAS, SMAP1, EPHA4, SH3RF1, SERPINE1, HADH, NCOR1, BRINP3, ENSG00000283761, CTDSPL, ABCC1, RFTN1, TRIM16, NPAS3, AKAP13, FNIP1,
ZNF662, IDE, PTCH1, FGF9, SENP1, SYT1, CLIP3, ARHGAP21, FBXO30, PTPRD, WSB2, RNF144A, SIK3, LGALS3BP, SCML2, IFT20, TMTC3, MEIS2, ZNF154, NSD3, VPS13A, CCDC116, DNAJC7, NCKAP1, SOCS1,
PGBD5, MEMO1, TANK, UQCRHL, SOCS5, TMF1, H2BC11, FBXO42, FAM107B, ARFGEF2, RAB22A, SLC2A3, MINDY2, DIDO1, LRCH1, NECTIN3, ASTN2, TTF2, NEDD4L, LRP1, POU3F3, TRMT11, ADCY9, FOXN2, ADGRG6,
NFYA, GAN, MBOAT2, CELSR1, FRY, TPM4, TRIO, PHC3, GTF2I, SUN1, NCOA6, TMBIM4, TGIF1, DERL1, CLIP1, JPH4, PKNOX1, COL3A1, PSEN1, MXD4, GSN, ELF4, LTN1, LPP, RBM27,
PDE12, TINAGL1, SORL1, ETV3, ASXL1, EPC2, MED13, SPATS2L, BCORL1, ANKHD1-EIF4EBP3, FAM135A, CCPG1, LMO7, ERCC6L2, C1orf122, PAPPA, FAABTP, ENSG00000272897, SNX11, RAB5C, PDE1B, SUSD1, ANKHD1, NCOA7, MLLT10,
CRY1, NXF1, H1-1, RALGAPA1, HIVEP1, PITPNM1, DLX1, SSBP3, TRDMT1, POLQ, MYO9A, SSX2IP, GALNT7, HYAL2, LCA5, BACH2, MALSU1, ZFY, ARID1B, NFASC, CRIM1, RBPJ, PHF6, CHL1, RAB3GAP2,
ITM2B, TJP1, SENP6, ZNF445, REXO1, CYFIP2, FNDC3B, SH3BP4, MYNN, HECTD4, ARHGEF12, SORBS1, ANTXR1, JAK1, MON2, STK38, PRMT3, SEC24B, LRP6, FRMD4A, NF1, NDUFV2, LIG1, RUNX1T1, SOCS7,
WNT5A, CPEB4, COL14A1, AP3M2, PSMB8, GABPB1, PDS5B, ATAD5, ATAD2B, TBC1D19, GGA1, GNPTAB, REV3L, RNF146, TFG, ZBTB11, SEMA6D, MACF1, KBTBD2, ARFGEF3, TEAD1, ATP2B2, SCARB2, DPY19L1, SDC2,
RBM24, FEM1C, YPEL4, EVI5, PPP1R13B, SLC8A1, RABGAP1, AUTS2, EMC2, P2RY2, ENSG00000283149, RIC1, ALDH1L2, PPP3CB, BICRAL, GPD2, GAB2, CDC42BPA, KIF1B, ENOX1, SLC7A2, SLC25A46, ENSG00000285708, USP9Y, LRP5,
ABHD2, CEP350, PPP4R1, ATRX, ALG13, SHC1, YEATS2, STARD3, GLCE, ARRDC1, ADGRV1, ETS2, PTPRZ1, GRAMD1A, MASP1, ACSL4, ITGB4, GNB4, RAB11FIP4, PHTF2, GREB1, GTF2A2, FYN, PPTC7, DNAJB11,
VEZT, NIBAN1, ATXN7, SLC35F6, UBXN7, ZDHHC2, PIK3R3, KANSL2, EMP1, ARL8A, CLMN, RNF169, OSBPL1A, TMCC1, COL15A1, SIPA1L1, RP9, ABHD17B, ZDHHC17, SCN3A, FRMD6, ANKRD50, UIMC1, PLK2, CCDC7,
PDCD6, BBS7, ENSG00000290315, RETREG1, CMIP, NEXN, ZMYND8, ATP6V1G2-DDX39B, TCF7L2, SIX4, CEACAM16, ENSG00000289690, HAUS3, KBTBD11-OT1, ADRB1, ITGB8, PSD3, ZNF280C, FHOD3, NFXL1, PPP1R12A, PHF20L1, KAT7, ENSG00000284461, ANKRD52,
ACVR2B, ARRDC3, SLC25A4, ZMYM2, REPS2, ZNF616, RSF1, NBEAL1, H2BC14, ACSL3, LAMB1, FAM76B, STK4, CASP3, MAGI1, XAB2, TRIM59-IFT80, COX18, SPTY2D1, VPS54, LGALSL, ZNF292, CYBRD1, PABPC3, ELF5,
SKI, FNIP2, RHBDL2, ATP8A2, DOLK, ENSG00000228144, TIPARP, SCAF11, TMED8, OGFRL1, CCDC88A, DOCK9, PDK4, HIBCH, CHIC2, ATP7B, SLC5A3, BRAF, CD59, PRKD3, PAK3, CREBRF, CXXC5, ANKRD12, KLHDC10,
ETV5, ZNF449, BCL2L1, SPRYD7, ARHGAP32, TTC1, SMURF2, HEG1, ENSG00000267261, ITGB6, GTF2A1, ENSG00000267228, CPEB2, TBCCD1, MMP16, SALL3, GTPBP10, CYP2J2, AGK, CNKSR2, CDK5R1, A2M, MATCAP2, GXYLT1, ARID4B,
UGDH, GPAT3, PXK, SATB2, RAB23, TAF4, LRRC8B, MAP3K1, PTPN12, NBEA, CPD, RCAN2, HAND1, CDKN2AIP, SEC24A, PNMA8C, PCSK1, ZNF567, CHD2, GRK4, CRYBG3, IKZF2, UTP14C, COL1A2, CUL2,
RGMB, UTRN, HELZ, PGBD4, RASGRF1, PLA2G4A, TRAPPC11, MEF2A, GPX3, KIF18A, STIL, SMARCA2, ORC4, DLG5, MTCL1, PRMT9, MAPK8, CYLD, CACNA2D1, DUSP1, ARHGAP11B, LHX1, SPOP, TENM2, FBXL4,
MATR3, ENSG00000284057, SCAPER, UBR4, EXOC6B, GGA3, RAPGEF6, RCN2, ZCCHC10, TMCO6, MED13L, NYAP2, UBA6, MARK2, SCAMP1, NAMPT, KLHL36, DKK3, HIF1AN, MAGEE1, INVS, ZMAT4, ARHGEF3, RAB5B, CNOT12,
TIMP2, VIRMA, RCHY1, PTGER2, TICRR, SNTB2, NSD2, ABI1, TRPM7, ZNF639, VAPB, FOXJ3, SLC4A7, KLF9, GBF1, RNMT, ZBTB10, MEGF9, ZNF367, ZNF319, CLIP2, ERBIN, AMBRA1, CYP2R1, NEK7,
CPSF2, SYNM, ACAA2, DCUN1D5, TTI1, POGZ, ENSG00000283765, NUP214, URGCP, ST8SIA3, SEMA6A, STAG1, USP53, KLHL24, EPG5, SPRED1, LRRN1, PEAK1, PDZD2, HBP1, ZNF423, GAB1, BRWD1, PLPBP, NR4A2,
EEA1, MED17, MIS18BP1, DCAF5, SLITRK1, ARHGAP29, DDHD1, RESF1, PPM1E, RBM27-POU4F3, UBE2B, WEE1, KDM3A, ZFAND6, HOOK3, KMT5B, PIAS1, TMEM108, ATP9A, UNKL, SIRPA, MET, HMGA2, TMOD2, ZBED6,
KANSL3, SLC25A16, ESCO1, WDR19, SEPTIN7, PURA, ADD1, SYNE2, TENM3, SLC71A1, ITGA6, ARHGEF17, IL6ST, DAAM1, PATJ, VEGFA, AARSD1, RLIG1, SGCB, PAPOLG, ZNF107, REEP3, ENSG00000258064, DSEL, TSHZ2,
VPS33A, S100PBP, RBM33, TMEM168, DHX57, PTPN21, ATOSB, OSBPL8, LZTS2, RIPK2

Targets supported by HITS-CLIP, Microarrays (23):
ANKRD28 ANOS1 ATP2B1 CSRNP3 DPYSL2 FAM219A GNA12 GTF3C3 H3C1 IPMK KLHL5 LTBP1 MYBL1 NFAT5 PGM2L1 PRKACA RPS6KA3 SLC35F5 SLC44A1 SMAD2 SPAST TLL1 WWP1

Targets supported by HITS-CLIP, Microarrays, PAR-CLIP (3):
DR1, RC3H2, UBE2D1

Targets supported by HITS-CLIP, Microarrays, PAR-CLIP, sRNA-Seq (3):
ARF4, TNPO1, CAPNS1

Targets supported by HITS-CLIP, Microarrays, qCLASH (1):
- IGF2BP2 (insulin like growth factor 2 mRNA binding protein 2)

Targets supported by HITS-CLIP, Microarrays, sRNA-Seq (18):
SEC23A, MANF, MOB1A, DEK, WDR26, FNDC3A, ATXN7L3B, RABEP1, ARL1, PGK1, AK4, SPDL1, BZW1, C5orf24, HSPA13, TMEM147, STX12, COL6A1

Targets supported by HITS-CLIP, PAR-CLIP (91):
ABCC5, ADAM9, ADGRL2, AGFG1, AGO2, ALG3, ANPEP, ARID1A, ARID2, ASH1L, ATG4B, BRD1, BRD4, BTRC, CCND2, CD55, CDC73, CDH1, CDK6, CENPO, CHSY1, CLU, CUL4B, DCBLD2, DENND4C,
DUSP16, DUSP5, EFNA1, EP300, FERMT2, FLNB, FOS, FOXP2, GFM1, GSK3B, HECTD1, HIPK2, IAH1, INHBB, IRS2, ITSN2, KAT6B, KDM5B, KRAS, LARP4B, LGR4, LNPEP, LRBA, LRPPRC, MAP1B,
MBNL2, MRTFB, MSL2, MYO1B, MYO6, NCOA2, NFIC, NFKB2, NOL4L, NOTCH2, NR3C1, PAN2, PHLDB2, PLXND1, PXN, RAI1, RCOR1, RMI1, RSBN1L, RYBP, RYR2, SEC16A, SETD2, SLC25A44, SLC30A1,
TBL1XR1, TET3, TGFB2, TLK1, TMEM39A, TNRC6C, TPBG, TRIM24, TSC22D2, UBR3, WDFY3, ZBTB5, ZCCHC14, ZEB2, ZNF462, ZNFX1

Targets supported by HITS-CLIP, PAR-CLIP, qCLASH, sRNA-Seq (1):
TSN

Targets supported by HITS-CLIP, PAR-CLIP, sRNA-Seq (85):
- CCT5 (chaperonin containing TCP1 subunit 5)
- NFE2L1 (NFE2 like bZIP transcription factor 1)
- LARP4 (La ribonucleoprotein 4)
- PSME3 (proteasome activator subunit 3)
- TIMM23 (translocase of inner mitochondrial membrane 23)
- CHCHD2 (coiled-coil-helix-coiled-coil-helix domain containing 2)
- ZFR (zinc finger RNA binding protein)
- LRRC58 (leucine rich repeat containing 58)
- E2F3 (E2F transcription factor 3)
- AKIRIN1 (akirin 1)
- CHMP4B (charged multivesicular body protein 4B)
- SON (SON DNA and RNA binding protein)
- USP14 (ubiquitin specific peptidase 14)
- SRRM2 (serine/arginine repetitive matrix 2)
- IPO7 (importin 7)
- ARL8B (ARF like GTPase 8B)
- HACD3 (3-hydroxyacyl-CoA dehydratase 3)
- PABPC1 (poly(A) binding protein cytoplasmic 1)
- UBA1 (ubiquitin like modifier activating enzyme 1)
- IFT57 (intraflagellar transport 57)
- YWHAB (tyrosine 3-monooxygenase/tryptophan 5-monooxygenase activation protein beta)
- CANX (calnexin)
- PRRC2A (proline rich coiled-coil 2A)
- P4HB (prolyl 4-hydroxylase subunit beta)
- USP22 (ubiquitin specific peptidase 22)
- MMADHC (metabolism of cobalamin associated D)
- IMP3 (IMP U3 small nucleolar ribonucleoprotein 3)
- CHEK1 (checkpoint kinase 1)
- CPSF6 (cleavage and polyadenylation specific factor 6)
- CDC16 (cell division cycle 16)
- KTN1 (kinectin 1)
- ARPP19 (cAMP regulated phosphoprotein 19)
- CAPRIN1 (cell cycle associated protein 1)
- APP (amyloid beta precursor protein)
- NCOA4 (nuclear receptor coactivator 4)
- RPL35A (ribosomal protein L35a)
- ADNP (activity dependent neuroprotector homeobox)
- HIF1A (hypoxia inducible factor 1 subunit alpha)
- PCBP2 (poly(rC) binding protein 2)
- NUFIP2 (nuclear FMR1 interacting protein 2)
- MYH9 (myosin heavy chain 9)
- AFG3L2 (AFG3 like matrix AAA peptidase subunit 2)
- SLC38A2 (solute carrier family 38 member 2)
- ACTN4 (actinin alpha 4)
- DYNC1H1 (dynein cytoplasmic 1 heavy chain 1)
- ZNF770 (zinc finger protein 770)
- MYBL2 (MYB proto-oncogene like 2)
- DAP (death associated protein)
- COPS2 (COP9 signalosome subunit 2)
- MRPL33 (mitochondrial ribosomal protein L33)
- BAZ1B (bromodomain adjacent to zinc finger domain 1B)
- IARS2 (isoleucyl-tRNA synthetase 2, mitochondrial)
- SLC38A1 (solute carrier family 38 member 1)
- EIF4EBP2 (eukaryotic translation initiation factor 4E binding protein 2)
- CD164 (CD164 molecule)
- PRPF40A (pre-mRNA processing factor 40A)
- ANKRD17 (ankyrin repeat domain 17)
- HNRNPUL1 (heterogeneous nuclear ribonucleoprotein U like 1)
- DDX24 (DEAD-box helicase 24)
- HK1 (hexokinase 1)
- YWHAQ (tyrosine 3-monooxygenase/tryptophan 5-monooxygenase activation protein theta)
- HUWE1 (HECT, UBA and WWE domain containing E3 ubiquitin protein ligase 1)
- RARS1 (arginyl-tRNA synthetase 1)
- ARF1 (ARF GTPase 1)
- SMARCD2 (SWI/SNF related BAF chromatin remodeling complex subunit D2)
- HSP90B1 (heat shock protein 90 beta family member 1)
- GDI1 (GDP dissociation inhibitor 1)
- NAT10 (N-acetyltransferase 10)
- NUP205 (nucleoporin 205)
- STT3B (STT3 oligosaccharyltransferase complex catalytic subunit B)
- CNOT1 (CCR4-NOT transcription complex subunit 1)
- YTHDF1 (YTH N6-methyladenosine RNA binding protein F1)
- ZMYM4 (zinc finger MYM-type containing 4)
- UBE4A (ubiquitination factor E4A)
- OS9 (OS9 endoplasmic reticulum lectin)
- CLTA (clathrin light chain A)
- PRRC2C (proline rich coiled-coil 2C)
- SH3PXD2A (SH3 and PX domains 2A)
- SMNDC1 (survival motor neuron domain containing 1)
- SLC1A5 (solute carrier family 1 member 5)
- FEM1B (fem-1 homolog B)
- INSIG1 (insulin induced gene 1)
- PUM2 (pumilio RNA binding family member 2)
- ACIN1 (apoptotic chromatin condensation inducer 1)
- NAP1L1 (nucleosome assembly protein 1 like 1)

Targets supported by HITS-CLIP, qCLASH (1):
- RASA2 (RAS p21 protein activator 2)

Targets supported by HITS-CLIP, qCLASH, sRNA-Seq (1):
- CCNA2 (cyclin A2)

Targets supported by HITS-CLIP, sRNA-Seq (384):
ACAT1, ACP1, ACTR2, ACTR3, ADIPOR1, AFF4, ALKBH5, AMZ2, ANLN, AP2B1, AP3M1, API5, ARF6, ARGLU1, ARL5B, ASCC3, ATG4C, ATL2, ATP1A1, ATP5F1B, ATP6V1C1, AURKA, B2M, BAZ1A, BAZ2A,
BCOR, BEX2, BIRC5, BRD2, BTAF1, BTBD1, BUB1, BUB3, C5orf15, C6orf62, CABIN1, CALD1, CALU, CAMSAP2, CAND1, CAP1, CBX5, CCDC117, CCT2, CCT4, CDC123, CDC25B, CDC5L, CDK1, CENPF,
CFL2, CHCHD10, CHD1, CHD3, CIZ1, CLTC, CNOT9, COPB1, COPS3, COX5A, CPNE1, CPNE3, CRKL, CSDE1, CSE1L, CSNK1A1, CSTF3, CTNNAL1, CTNNB1, CTR9, DARS1, DARS2, DBF4, DDX1, DDX17,
DDX23, DDX39B, DDX3X, DHX30, DHX33, DHX40, DICER1, DIS3, DLGAP5, DNAJA1, DNTTIP1, EAPP, ECPAS, ECT2, EFHD2, EFTUD2, EIF1, EIF2AK1, EIF2S3, EIF3D, EIF4E, EIF4G2, EIF5, ELP2, ERAL1,
ERLIN1, EWSR1, EYA3, FAM171A1, FAM199X, FBRS, FBXW11, FLOT1, FUBP1, FUCA2, G3BP1, GALNT2, GARS1, GET3, GINM1, GJA1, GLYR1, GNB1, GNPAT, GOLGA4, GOLGB1, GOT2, GSTP1, GTF3C2, HADHA,
HADHB, HAT1, HDLBP, HEATR1, HMGXB3, HNRNPA3, HSPA14, HSPA9, HTATSF1, IDH1, INCENP, IP6K1, IPO5, IPO8, IQGAP1, IREB2, IRF2BP2, KCTD12, KDELR1, KDM5C, KEAP1, KHSRP, KLHL9, KPNB1, LAMC1,
LSM14A, MAGEF1, MAGT1, MAML1, MAP1LC3B, MAP4, MAPK1IP1L, MARCKSL1, MASTL, MAT2A, MAZ, MCM4, ME1, MEPCE, MINPP1, MRPL16, MRPL45, MRPL9, MRPS7, MRPS9, MSX2, MTDH, MTERF3, MTF2, MTHFD2,
MTREX, MYL6, MZT1, NAA15, NAA50, NBN, NDUFAB1, NDUFV1, NEMP1, NISCH, NPEPPS, NPLOC4, NR1D2, NRAS, NRBF2, NSD1, NUP133, NUP153, NUP160, NUP188, NUP43, OAZ1, OGA, ORC1, OSER1,
OTUD5, PAFAH1B1, PAIP1, PAIP2, PAPOLA, PAXBP1, PBRM1, PCMT1, PDCD4, PDCD6IP, PDIA3, PDLIM1, PDS5A, PGAM5, PHF10, PHIP, PI4KB, PICALM, PITPNA, PKN2, PNMA8A, PPIB, PPIL1, PPM1G, PPP2CA,
PPP2R2A, PPP3CA, PPP4R2, PPP4R3A, PPP6C, PPT1, PRDX6, PREPL, PRKDC, PROSER1, PRP4K, PSMB1, PSMD11, PSME4, PTBP1, PTPN13, PUM1, QRICH1, QSER1, RAB10, RAB14, RAB1A, RAB2A, RAB35, RAC1,
RACGAP1, RAN, RANBP2, RANBP9, RAP2A, RBBP6, RBFOX2, RBM12, RBM14, RBM39, RBM42, RIF1, RLIM, RNF11, RNF20, RO60, ROBO1, ROCK1, RPA1, RPL5, RPS23, RRAGA, RRM1, RSL1D1, SAAL1,
SAR1A, SART1, SCAF8, SCAP, SCD, SDCBP, SEC63, SELENOF, SERP1, SESN2, SF3B1, SH3GLB1, SIRT1, SLC16A1, SLC20A1, SLU7, SMARCA5, SMARCAD1, SMARCC1, SMC1A, SMG5, SMG7, SMU1, SNRNP200, SNRNP27,
SNRPD1, SNX17, SPCS1, SPIN1, SPTAN1, SREBF2, SRPK1, SRSF11, SRSF3, SS18, STAU1, SUDS3, SUPT6H, SURF4, SUV39H2, SYAP1, SYNCRIP, TARS1, TAX1BP1, TBC1D4, TBC1D9B, TM9SF2, TMED2, TMEM14C, TMEM33,
TMEM60, TOMM20, TOMM70, TOP1, TOP2B, TOPORS, TPR, TPX2, TRA2A, TRAPPC8, TRIM27, TRIM33, TRIM37, TRUB1, TTC3, TUG1, TXNRD1, TYMS, U2SURP, UAP1, UBA3, UBLCP1, UBQLN1, UBXN4, UCHL5,
UQCRH, USO1, USP1, USP10, USP48, USP7, VMA21, VPS25, VPS29, WASF2, WNK1, XPO1, XPO5, XPO7, XPOT, XRCC5, YTHDC1, YTHDF2, YTHDF3, YWHAE, YWHAG, YWHAZ, ZBTB18, ZBTB33, ZC3H7A,
ZFAND3, ZFAND5, ZFP91, ZHX1, ZNF281, ZNF638, ZUP1, ZW10, ZZZ3

Targets supported by Microarrays (140):
OAZ2, TUBA1A, WDR48, CHUK, NTN4, CCNG2, CCNG1, FAM43A, MBOAT7, TMEM237, EIF2B1, TMEM254, TIMM17A, MXI1, TRAPPC5, EPHA7, SNAPIN, CNOT11, STXBP1, TECPR2, CIART, PRKAR2B, EGR1, TMX1, CALB1,
ATIC, GPR137B, ASCC1, ZFP69B, MTFMT, PCGF3, DHRS3, BNIP3, PMP22, TP53INP1, RBP4, SELENON, BBS1, RELN, USB1, POLR2K, LXN, OTULINL, TSG101, LNPK, PTX3, IFT22, CNIH1, KDM1B, ADD3,
COQ10B, SIDT1, SHISA3, ATE1, PGRMC1, GSDME, NMNAT2, AKR7A2, LDLRAD3, NCS1, OSBP2, LRRC37B, DENND2A, TACC1, N4BP2, WDR54, MUC5B, PRDM8, FAM161A, AP2A2, MAP3K20, LRATD1, DOCK11, ASAH1, MCUB,
FBXO27, IFNAR2, MLLT11, CDKL5, CLDN3, GALNS, FAM8A1, GPR137, RFK, C12orf75, CPT1A, ADAMTS1, EMC8, PLEKHA1, RHOBTB3, SMIM14, NELFCD, COPS5, ASB8, DCAKD, ENO2, KRCC1, UBE2S, ZDHHC4, CITED2,
PAXX, FOXN3, EPB41L3, AHNAK2, IL33, AP1S2, ATP6V1B2, PLA2G7, STS, SCUBE3, MAPRE1, TMEM47, TAF9B, NUPR1, H2BC7, SLC25A30, SCFD1, SERHL2, CDKN2C, ELOB, LY6E, RDH10, SERINC1, SPTSSB, RAB8B,
ATP8B2, SEC61A2, SLC67A1, SLC4A8, TRAPPC2, SYT11, COPE, BBS10, ZNF248, ANAPC13, C5, FDPS, UFL1, JKAMP, SCOC

Targets supported by Microarrays, PAR-CLIP (5):
- GDF15 (growth differentiation factor 15)
- PDE3A (phosphodiesterase 3A)
- PLPP3 (phospholipid phosphatase 3)
- TMEM184C (transmembrane protein 184C)
- ZNF532 (zinc finger protein 532)

Targets supported by Microarrays, PAR-CLIP, sRNA-Seq (7):
DENND6A, HMGB3, RPS16, MDC1, ELOVL5, PDIA4, MMGT1

Targets supported by PAR-CLIP (259):
RALGAPB, JAG1, CECR2, ELL, PEX26, ECH1, GPATCH8, CBL, LCLAT1, PPFIA3, ARMC10, TRIB1, BCL2L11, BAG5, KIAA0232, CALCOCO2, JMY, TPRG1L, OCLN, DLG3, RNF4, MIDN, TMEM127, H2BC9, CUZD1,
ZBTB38, CDR2, BNIP3L, TOR1AIP2, BCAR3, CHD7, SRCAP, CAMSAP3, TUT4, SPTBN1, ANXA11, MPI, B3GNT2, CBLL1, DUSP8, SPATA2, AIMP1, STK35, PER1, MITD1, PLXNA1, HOXC8, ATF7IP, THOC5, ITGA5,
UHMK1, PRICKLE1, PODXL, EPHA2, TAPBP, CRIPT, WDR45, PLEC, CRAMP1, NDUFS2, RNF139, RGS9, IFIT2, TMED3, RAF1, TMEM41A, SESN3, ENDOD1, TFAP2A, ZC3H12C, USP47, LEPROT, PUS7L, DCAF1, ANKLE2,
IRX2, DCAF7, CEMIP2, AMOTL2, AMER1, NSUN7, USP45, GUCY1A1, IQSEC1, ARHGEF18, ZMIZ1, GDPD5, ICAM3, SLC25A2, MORC4, DSC2, AK7, TMEM164, NOMO3, YAP1, ACTN1, PIGS, RNF44, SEMA7A, EMC4,
EIF1AD, AKAP5, WDR37, CTCF, ZNF800, ANTKMT, WASF3, TAP1, SACS, WDR33, TRIM71, ERBB2, LRRC8A, KCP, HID1, INF2, CHD9, PANK2, NKX3-1, LPCAT1, PKD1, POLA2, CD4, NUMA1, LATS2,
GBA1, ZBTB2, KCMF1, LEO1, RGS6, CLMP, SMOC2, NSRP1, TMEM238, TMC5, PWWP2A, COMMD8, UBAC2, EPS8, HOXB13, MGAT5, TOX4, ZNF217, ZNF195, MTUS1, CHRM5, TMOD3, CHID1, ARK2N, SERTAD2,
ZFHX4, KLF10, AHNAK, PUS10, S100A2, COQ9, PISD, SETD5, RET, UEVLD, STARD9, NDUFAF6, RARA, CPS1, TUBGCP4, RUBCN, RBM4B, SLC39A1, TACC2, ZMAT3, FZD5, ABCF2, GTPBP2, TBC1D9, PIGU,
SRPK2, MBNL1, CCDC127, EIF4A1, ATOSA, GUCY1B1, CREBL2, SLC35B1, TTI2, HYCC1, AREL1, BCL7B, BCAP29, UXS1, CCNF, ULK1, SCNM1, BACH1, GORASP1, EFEMP1, PLD6, FHIP2A, FBXW7, RALY, TACO1,
UBL3, ENSG00000254692, SATB1, CACNG5, DENND4B, ZC3HAV1L, LRP10, BRCA2, PTPN14, B4GALT4, MITF, DLGAP4, TBL1X, CDK13, KANSL1, PTAR1, RBM47, ZBTB43, DNM2, ADGRL1, BCL6, KIRREL1, RTF2, MAP3K19, GINS3,
ATG13, H1-5, RAET1E, CREBBP, SLC9A1, PANK4, SHANK2, MSL1, KMT2C, PHLDA1, EEIG2, PEDS1-UBE2V1, CSTPP1, TNRC6A, NRBP1, HIC2, SLC38A7, ITPRID2, RTL6, PIK3R2, MLLT6, SP3, KPNA4, PEG10, FKBP5,
APPBP2, MARS2, WDR17, GFOD1, NBEAL2, NCOA1, ZNF706, COPS7B, PRKAR1A

Targets supported by PAR-CLIP, qCLASH, sRNA-Seq (1):
EIF4B

Targets supported by PAR-CLIP, sRNA-Seq (205):
AARS1 ABCD3 AHSA1 AKAP12 ANKRD40 AP2M1 AP2S1 ARFIP2 ARL6IP1 ATP2A2 ATP5PB BAG6 BPNT2 BTBD3 CALM2 CALR CCNT1 CD151 CDCA4 CDCA5 CEBPG CEBPZ CHP1 CLPTM1 CLSTN1
CLTB COX11 COX7C CREBZF CSNK1D CTBP1 CTNNA1 DAG1 DCTN1 DDB1 DDX18 DGCR2 DHX15 DHX9 DLST DSG2 DVL1 E2F4 EEF2 EIF1AX EIF2A EIF3I EIF3J EIF3M EIF4H
EPRS1 EXOSC10 FAM168B FASN FBL FDFT1 FIGNL1 FKBP4 FOXM1 FUS GADD45A GLT8D1 GNPDA1 GSPT1 GTF2F1 HCFC1 HES1 HNRNPAB HNRNPF HSD17B12 HSPA8 IFNAR1 INPPL1 IST1 KARS1
KDM3B KPNA1 KPNA2 LGMN LMAN2 MAPKAPK2 MAPRE2 MARS1 MCM2 MDM2 MIS12 MLEC MOGS MRPL3 MRPL44 MRPS18A MRPS18B MRPS35 MT-CYB MT-ND2 MT-ND5 MTA2 MTCH2 MYC NACC1
NCKIPSD NET1 NIFK NIPSNAP1 NOMO1 NPM1 NPM3 NUCKS1 NUCLEOLIN NUP42 NUP62 PA2G4 PAK2 PANK3 PARP1 PATL1 PFDN2 PFN1 PGRMC2 PJA1 PLXNB2 POLR2A PPIF PPP2R1A PPP6R3
PRPF38B PRPF8 PTMA PUM3 RAD23B RBM25 RBM38 RCN1 REXO4 RHOA RPL37A RPN1 RPN2 RPRD1A RPS11 RPS6 RRS1 RTN4 RTRAF RUVBL1 S100A11 SCAF4 SEC24C SEC62 SEPHS2
SEPTIN2 SERBP1 SF3B2 SF3B3 SF3B6 SFPQ SHLD2 SLBP SLC25A3 SLC39A14 SLC39A6 SNRPB2 SNU13 SOX12 SOX4 SPG21 SRF SRP14 SRPRB SRSF6 STAG2 STARD7 SUMO3 SZRD1 TACC3
TCOF1 TCP1 TELO2 TIAL1 TMED10 TMED7 TMEM123 TMEM259 TP53BP2 TRIM28 TRMT10C TSPAN3 TSPYL1 TWNK UBAP1 UBAP2L UBE2D2 UBE2E3 UBE2G2 UBP1 UCK2 UQCRC2 USP9X VCP VDAC1
WDR43 YES1 ZDHHC5 ZNF644 ZYX

Targets supported by qCLASH (3):
NOS1AP, ITGB5, ATP6V1F

microRNA: hsa-miR-452-5p
